Manica rubida: curated Gene Ontology annotations
Source: UniProt-GOA
Evidence codes: EXP inferred from experiment; IDA direct assay

extracellular region (cellular component, GO:0005576)
- A0A6G9KHE5 (U17-myrmicitoxin-Mri1b): located in, IDA PMID:32182430
- A0A6G9KJV6 (U10-myrmicitoxin-Mri1b): located in, IDA PMID:32182430
- A0A6G9KJM3 (U18-myrmicitoxin-Mri1a): located in, IDA PMID:32182430
- A0A6G9KJK9 (U10-myrmicitoxin-Mri1a): located in, IDA PMID:32182430
- A0A6G9KIT6 (U13-myrmicitoxin-Mri1a): located in, IDA PMID:32182430
- A0A6G9KIR5 (U20-myrmicitoxin-Mri1a): located in, IDA PMID:32182430
- A0A6G9KHD1 (U6-myrmicitoxin-Mri1a): located in, IDA PMID:32182430
- A0A6G9KHE4 (Delta-myrmicitoxin-Mri1a): located in, EXP PMID:32182430
- A0A6G9KHD3 (U12-myrmicitoxin-Mri1a): located in, IDA PMID:32182430; located in, IDA PMID:31557881
- A0A6G9KHD6 (U10-myrmicitoxin-Mri1c): located in, IDA PMID:32182430

toxin activity (molecular function, GO:0090729)
- A0A6G9KJV6: enables, IDA in interaction with taxon 65466 PMID:32182430
- A0A6G9KJK9: enables, IDA in interaction with taxon 65466 PMID:32182430
- A0A6G9KIT6: enables, IDA in interaction with taxon 65466 PMID:32182430
- A0A6G9KIR5: enables, IDA in interaction with taxon 65466 PMID:32182430
- A0A6G9KHD3: NOT enables, IDA in interaction with taxon 65466 PMID:32182430; enables, IDA in interaction with taxon 7029 PMID:31557881
- A0A6G9KHD6: enables, IDA in interaction with taxon 65466 PMID:32182430

venom-mediated paralysis (biological process, GO:0044616)
- A0A6G9KJV6: involved in, IDA in interaction with taxon 65466 PMID:32182430
- A0A6G9KJK9: involved in, IDA in interaction with taxon 65466 PMID:32182430
- A0A6G9KIT6: involved in, IDA in interaction with taxon 65466 PMID:32182430
- A0A6G9KIR5: involved in, IDA in interaction with taxon 65466 PMID:32182430
- A0A6G9KHD6: involved in, IDA in interaction with taxon 65466 PMID:32182430

venom-mediated perturbation of blood coagulation (biological process, GO:0044468)
- A0A6G9KHD3: involved in, IDA in interaction with taxon 7029 PMID:31557881
